Set: Basophilic Leukemia
Species: Homo sapiens
Database: Harmonizome dataset DisGeNET Gene-Disease Associations
Link: https://www.disgenet.org/browser/0/1/0/C0221292
Set type: disease
Association: gene-disease associations curated from genetic association studies
Measurement: genetic association by data aggregation from genome-wide association and other genetic association studies

Genes (31):
PTPN12 SNAP23 MRGPRX2 CD63 B2M NPY KHDRBS1 ALB GATA1 GP6 MYB IL33 CCL2 DCTN4 GTF2H1 IL17A NGF PRKG2 HDC OGA TNF IL4 LTB4R NUP62 TAP2
TAC1 SQSTM1 CD36 HDAC3 PSMB8 ACTB
